Organism: Homo sapiens
Source: Probes & Drugs

Targets (7):
- ALOX15 (arachidonate 15-lipoxygenase): biochemical pActivity 4.5
- IMPA1 (inositol monophosphatase 1): biochemical pActivity 8.1
- KMT2A (lysine methyltransferase 2A): biochemical pActivity 4.4
- MAPT (microtubule associated protein tau): biochemical pActivity 4.57
- MEN1 (menin 1): biochemical pActivity 4.4
- TIMM10 (translocase of inner mitochondrial membrane 10): biochemical pActivity 4.52
- USP2 (ubiquitin specific peptidase 2): biochemical pActivity 4.6

Compound: PD231477
